Disease: autosomal recessive distal hereditary motor neuronopathy 6
Species: Drosophila melanogaster
Database: Alliance of Genome Resources disease annotations
Description: An autosomal recessive distal hereditary motor neuronopathy characterized by onset of distal muscle weakness in early infancy and that has material basis in homozygous mutation in the REEP1 gene on chromosome 2p11.
Identifier: DOID:0081425
Synonyms: distal hereditary motor neuropathy, autosomal recessive 6; distal spinal muscular atrophy, autosomal recessive, 6; Distal Spinal Muscular Atrophy Type 6; DSMA6; HMNR6
Parent terms: is a autosomal recessive distal hereditary motor neuronopathy
Evidence codes: IEA electronic annotation

Associated genes (1):
- ReepA (Receptor expression enhancing protein A): implicated via orthology, IEA based on REEP1 (Hsa)
